Organism: Candida albicans SC5314
Source: Gene Ontology annotations
Aspect: biological process
Evidence codes: IBA biological aspect of ancestor; IDA direct assay; IEA electronic annotation; IGI genetic interaction; ISS sequence or structural similarity

Genes annotated directly (3):
- PMI1 (mannose-6-phosphate isomerase): involved in, IBA
- PMM1 (phosphomannomutase): acts upstream of or within, IEA
- SRB1 (mannose-1-phosphate guanylyltransferase): acts upstream of or within, IGI with SGD:S000002213 PMID:10913825; IDA PMID:10913825; ISS PMID:10913825 | involved in, IBA

GO term: GDP-mannose biosynthetic process
The chemical reactions and pathways resulting in the formation of GDP-mannose, a substance composed of mannose in glycosidic linkage with guanosine diphosphate.
Identifier: GO:0009298
Synonyms: GDP-mannose anabolism; GDP-mannose biosynthesis; GDP-mannose formation; GDP-mannose synthesis
Parent terms: is a nucleotide-sugar biosynthetic process; is a GDP-mannose metabolic process
